LINC00152
Homo sapiens, miEAA, NPInter mature

microRNAs (5):
- hsa-miR-106a-3p
- hsa-miR-155-3p
- hsa-miR-205-5p
- hsa-miR-16-1-3p
- hsa-miR-193b-3p
